GAD Gene-Disease Associations
Organism: Homo sapiens
Source: Harmonizome
Gene-disease associations curated from genetic association studies

## abortion, habitual; hyperhomocysteinemia
disease cluster belonging to disease group reproduction (Genetic Association Database)
Genes: MTHFR

## esophageal cancer; barrett's esophagus
disease cluster belonging to disease group cancer (Genetic Association Database)
Genes: PIK3CA, PIK3CB

## neoplasms; thyroid diseases; thyroid neoplasms
disease cluster belonging to disease group cancer (Genetic Association Database)
Genes: MYC

## fibrosis; glomerulonephritis, iga; hepatitis c, chronic; iga glomerulonephritides
disease cluster belonging to disease group unknown (Genetic Association Database)
Genes: ACE, AGT, AGTR1

## adenocarcinoma; adenosquamous carcinoma; carcinoma, adenosquamous; carcinoma, squamous cell; cervical intraepithelial neoplasia; cervical neoplasm; neoplasm invasiveness; papillomavirus infections; squamous cell carcinoma; uterine cervical neoplasms
disease cluster belonging to disease group cancer (Genetic Association Database)
Genes: CD83

## hiv infections; pregnancy complications, infectious
disease cluster belonging to disease group infection (Genetic Association Database)
Genes: IGF2

## brain neoplasms; meningioma; nervous system neoplasms; neurilemmoma
disease cluster belonging to disease group cancer (Genetic Association Database)
Genes: EGF

## osteoporosis, postmenopausal; spinal fractures
disease cluster belonging to disease group metabolic (Genetic Association Database)
Genes: ESR1

## osteoarthritis; hip dysplasia
disease cluster belonging to disease group aging (Genetic Association Database)
Genes: COL2A1, VDR

## chronic renal failure; hypertension; kidney failure, chronic; nephrosclerosis
disease cluster belonging to disease group renal (Genetic Association Database)
Genes: MTHFR

## lupus erythematosus; agranulocytosis, drug induced
disease cluster belonging to disease group immune (Genetic Association Database)
Genes: FCGR2A, FCGR2B, FCGR3A, FCGR3B

## familial or sporadic prostate cancer.
disease cluster belonging to disease group cancer (Genetic Association Database)
Genes: ELAC2

## insulin-resistant diabetes
A type of diabetes mellitus related not to lack of insulin but rather to lack of response to insulin on the part of the target tissues of insulin such as muscle, fat, and liver cells. This type of diabetes is typically associated with increases both in blood glucose concentrations as will as in fasting and postprandial serum insulin levels. (Human Phenotype Ontology, HP_0000831)
Genes: INSR

## liver function- n, n-dimethylformamide
disease cluster belonging to disease group unknown (Genetic Association Database)
Genes: CYP2E1, GSTM1, GSTT1

## thiopurine methyltransferase activity
disease cluster belonging to disease group metabolic (Genetic Association Database)
Genes: TPMT

## glaucoma, primary open-angle; glaucoma, primary congenital
disease cluster belonging to disease group vision (Genetic Association Database)
Genes: CYP1B1, MYOC

## heart diseases; lupus erythematosus, systemic; systemic lupus erythematosus
disease cluster belonging to disease group cardiovascular (Genetic Association Database)
Genes: TSBP1, MICB, TNF

## diabetes mellitus type ii; diabetes mellitus, type 2; glucose intolerance; obesity
disease cluster belonging to disease group metabolic (Genetic Association Database)
Genes: FTO

## acute coronary syndrome; coronary disease
disease cluster belonging to disease group cardiovascular (Genetic Association Database)
Genes: NOS3

## coronary spastic angina.
disease cluster belonging to disease group cardiovascular (Genetic Association Database)
Genes: RPA1

## inosine triphosphate deficiency
disease cluster belonging to disease group unknown (Genetic Association Database)
Genes: ITPA

## adenocarcinoma; carcinoma, non-small-cell lung
disease cluster belonging to disease group cancer (Genetic Association Database)
Genes: BRAF, EGFR, KRAS

## cerebral infarction; memory disorders; subarachnoid hemorrhage
disease cluster belonging to disease group cardiovascular (Genetic Association Database)
Genes: BDNF

## cystic fibrosis; hypertension, portal; liver cirrhosis; liver diseases
disease cluster belonging to disease group other (Genetic Association Database)
Genes: ACE, GSTP1, MBL2, SERPINA1, TGFB1

## myositis, inclusion body
Genes: APOE, HLA-DRB1, TREX1

## mediterranean visceral leishmaniasis
disease cluster belonging to disease group infection (Genetic Association Database)
Genes: HLA-DRB1, HSPA1L, HSPA2, LTA, TNF

## helicobacter infections; stomach ulcer; stomach; ulcer
disease cluster belonging to disease group infection (Genetic Association Database)
Genes: IL1B, IL1RN

## bronchopulmonary dysplasia; respiratory distress syndrome, newborn
disease cluster belonging to disease group cardiovascular (Genetic Association Database)
Genes: ABCA3, SFTPD

## recurrent abortions
disease cluster belonging to disease group other (Genetic Association Database)
Genes: F2, F5, MTHFR

## adrenal cortex neoplasms; adrenocortical carcinoma; tumors of adrenal cortex
disease cluster belonging to disease group cancer (Genetic Association Database)
Genes: HLA-DRB1

